Organism: Caenorhabditis elegans
Source: Gene Ontology annotations
Aspect: biological process
Evidence codes: IBA biological aspect of ancestor; IEA electronic annotation; IGI genetic interaction; IMP mutant phenotype

Genes annotated directly (5):
- C06A12.3 (GSKIP domain-containing protein): involved in, IEA
- cyy-1 (Cyclin-Y): involved in, IBA
- lelo-1 (GSKIP domain-containing protein): involved in, IEA
- mig-21 (Abnormal cell migration protein 21): involved in, IGI with egl-20 PMID:22074987; IMP PMID:22074987
- Y43F8B.2 (GSKIP domain-containing protein): involved in, IEA

Further genes annotated to more specific terms (27):
C28A5.6, K09C6.2, K09C6.7, kin-19, pry-1, gskl-1, C44H4.6, C03H12.1, ubr-5, nphp-4, K09C6.8, cdc-7, cst-2, otub-4, frm-10, unc-4, apr-1, F45F2.10, kin-20, bed-2, unc-37, cst-1, gpn-1, frk-1, gsk-3,
gid-8, csnk-1

GO term: regulation of canonical Wnt signaling pathway
Any process that modulates the rate, frequency, or extent of the Wnt signaling pathway through beta-catenin, the series of molecular signals initiated by binding of a Wnt protein to a frizzled family receptor on the surface of the target cell, followed by propagation of the signal via beta-catenin, and ending with a change in transcription of target genes.
Identifier: GO:0060828
Synonyms: regulation of canonical Wnt receptor signaling pathway; regulation of canonical Wnt receptor signalling pathway; regulation of canonical Wnt-activated signaling pathway; regulation of Wnt receptor signaling pathway through beta-catenin
Parent terms: is a regulation of Wnt signaling pathway
Regulates: regulates canonical Wnt signaling pathway
Child terms with annotated genes: negative regulation of canonical Wnt signaling pathway (14); positive regulation of canonical Wnt signaling pathway (13)
